Set: GOCC_PROTEIN_FOLDING_CHAPERONE_COMPLEX
Species: Homo sapiens
Database: MSigDB 2026.2.Hs, GO cellular component
Description: protein folding chaperone complex
Exact source: GO:0101031

Members (52):
- BAG2 (BAG cochaperone 2)
- BAG3 (BAG cochaperone 3)
- CCDC47 (coiled-coil domain containing 47)
- CCT2 (chaperonin containing TCP1 subunit 2)
- CCT3 (chaperonin containing TCP1 subunit 3)
- CCT4 (chaperonin containing TCP1 subunit 4)
- CCT5 (chaperonin containing TCP1 subunit 5)
- CCT6A (chaperonin containing TCP1 subunit 6A)
- CCT6B (chaperonin containing TCP1 subunit 6B)
- CCT7 (chaperonin containing TCP1 subunit 7)
- CCT8 (chaperonin containing TCP1 subunit 8)
- CCT8L1P (chaperonin containing TCP1 subunit 8 like 1, pseudogene)
- CCT8L2 (chaperonin containing TCP1 subunit 8 like 2)
- CDC37 (cell division cycle 37, HSP90 cochaperone)
- CDC37L1 (cell division cycle 37 like 1, HSP90 cochaperone)
- DNAAF2 (dynein axonemal assembly factor 2)
- DNAJB11 (DnaJ heat shock protein family (Hsp40) member B11)
- DNAJC2 (DnaJ heat shock protein family (Hsp40) member C2)
- DNAJC9 (DnaJ heat shock protein family (Hsp40) member C9)
- HSF1 (heat shock transcription factor 1)
- HSP90AA1 (heat shock protein 90 alpha family class A member 1)
- HSP90AB1 (heat shock protein 90 alpha family class B member 1)
- HSP90AB3P (heat shock protein 90 alpha family class B member 3, pseudogene)
- HSPA14 (heat shock protein family A (Hsp70) member 14)
- HSPA8 (heat shock protein family A (Hsp70) member 8)
- HSPB8 (heat shock protein family B (small) member 8)
- PDRG1 (p53 and DNA damage regulated 1)
- PFDN1 (prefoldin subunit 1)
- PFDN2 (prefoldin subunit 2)
- PFDN5 (prefoldin subunit 5)
- PFDN6 (prefoldin subunit 6)
- PIH1D2 (PIH1 domain containing 2)
- PPP5C (protein phosphatase 5 catalytic subunit)
- PSMG1 (proteasome assembly chaperone 1)
- PSMG2 (proteasome assembly chaperone 2)
- PSMG3 (proteasome assembly chaperone 3)
- PSMG4 (proteasome assembly chaperone 4)
- PTGES3 (prostaglandin E synthase 3)
- RPAP3 (RNA polymerase II associated protein 3)
- RUVBL1 (RuvB like AAA ATPase 1)
- RUVBL2 (RuvB like AAA ATPase 2)
- SDF2 (stromal cell derived factor 2)
- SDF2L1 (stromal cell derived factor 2 like 1)
- SPAG1 (sperm associated antigen 1)
- STIP1 (stress induced phosphoprotein 1)
- STUB1 (STIP1 homology and U-box containing protein 1)
- TCP1 (t-complex 1)
- TSC1 (TSC complex subunit 1)
- URI1 (URI1 prefoldin like chaperone)
- UXT (ubiquitously expressed prefoldin like chaperone)
- VBP1 (VHL binding protein 1)
- WDR83OS (WD repeat domain 83 opposite strand)
